microRNA set: dermatan sulfate biosynthetic process (GO:0030208)
Species: Homo sapiens
Database: miEAA, GO Annotations indirect mature

microRNAs (160):
hsa-miR-1-3p, hsa-miR-106a-5p, hsa-miR-122-5p, hsa-miR-1228-5p, hsa-miR-1233-5p, hsa-miR-124-3p, hsa-miR-1251-3p, hsa-miR-1255b-2-3p, hsa-miR-1273h-5p, hsa-miR-1285-3p, hsa-miR-129-5p, hsa-miR-1296-5p, hsa-miR-1304-5p, hsa-miR-1305, hsa-miR-144-5p, hsa-miR-149-3p, hsa-miR-149-5p, hsa-miR-153-5p, hsa-miR-154-5p, hsa-miR-17-5p, hsa-miR-186-3p, hsa-miR-186-5p, hsa-miR-192-5p, hsa-miR-193b-3p, hsa-miR-194-3p,
hsa-miR-196a-3p, hsa-miR-1976, hsa-miR-19a-3p, hsa-miR-19b-3p, hsa-miR-21-5p, hsa-miR-2113, hsa-miR-215-5p, hsa-miR-2355-5p, hsa-miR-25-5p, hsa-miR-26b-5p, hsa-miR-3065-5p, hsa-miR-3074-5p, hsa-miR-30b-3p, hsa-miR-30c-1-3p, hsa-miR-30c-2-3p, hsa-miR-3122, hsa-miR-3133, hsa-miR-3161, hsa-miR-3175, hsa-miR-3184-5p, hsa-miR-3187-5p, hsa-miR-3197, hsa-miR-335-3p, hsa-miR-335-5p, hsa-miR-338-3p,
hsa-miR-34a-5p, hsa-miR-34c-5p, hsa-miR-3609, hsa-miR-3617-5p, hsa-miR-3689a-3p, hsa-miR-3689b-3p, hsa-miR-3689c, hsa-miR-3689d, hsa-miR-369-3p, hsa-miR-370-3p, hsa-miR-374a-5p, hsa-miR-374b-5p, hsa-miR-383-5p, hsa-miR-3913-5p, hsa-miR-3978, hsa-miR-411-5p, hsa-miR-423-5p, hsa-miR-4282, hsa-miR-4291, hsa-miR-431-5p, hsa-miR-4310, hsa-miR-4477a, hsa-miR-449a, hsa-miR-449b-5p, hsa-miR-450a-1-3p,
hsa-miR-4688, hsa-miR-4696, hsa-miR-4711-3p, hsa-miR-4722-3p, hsa-miR-4726-3p, hsa-miR-4728-5p, hsa-miR-4733-5p, hsa-miR-4744, hsa-miR-4767, hsa-miR-4793-3p, hsa-miR-483-3p, hsa-miR-486-3p, hsa-miR-497-3p, hsa-miR-5008-5p, hsa-miR-510-3p, hsa-miR-5189-3p, hsa-miR-5189-5p, hsa-miR-5193, hsa-miR-5196-3p, hsa-miR-520g-3p, hsa-miR-520h, hsa-miR-541-3p, hsa-miR-548ah-5p, hsa-miR-5692a, hsa-miR-5692b,
hsa-miR-5692c, hsa-miR-592, hsa-miR-595, hsa-miR-597-5p, hsa-miR-599, hsa-miR-603, hsa-miR-607, hsa-miR-612, hsa-miR-6134, hsa-miR-627-3p, hsa-miR-629-3p, hsa-miR-641, hsa-miR-6507-3p, hsa-miR-6507-5p, hsa-miR-6512-3p, hsa-miR-6513-5p, hsa-miR-654-5p, hsa-miR-658, hsa-miR-660-3p, hsa-miR-661, hsa-miR-6715a-3p, hsa-miR-6720-5p, hsa-miR-6721-5p, hsa-miR-6727-3p, hsa-miR-6731-5p,
hsa-miR-6743-5p, hsa-miR-6747-3p, hsa-miR-6756-5p, hsa-miR-6759-3p, hsa-miR-6765-3p, hsa-miR-6765-5p, hsa-miR-6766-5p, hsa-miR-6776-3p, hsa-miR-6777-3p, hsa-miR-6778-5p, hsa-miR-6779-5p, hsa-miR-6780a-5p, hsa-miR-6785-5p, hsa-miR-6788-5p, hsa-miR-6799-5p, hsa-miR-6832-5p, hsa-miR-6844, hsa-miR-6851-5p, hsa-miR-6860, hsa-miR-6883-5p, hsa-miR-6893-3p, hsa-miR-7106-5p, hsa-miR-7152-5p, hsa-miR-7157-5p, hsa-miR-766-3p,
hsa-miR-7703, hsa-miR-7977, hsa-miR-8055, hsa-miR-8064, hsa-miR-8085, hsa-miR-8485, hsa-miR-873-3p, hsa-miR-887-5p, hsa-miR-939-3p, hsa-miR-98-5p
